SLC6A3
Homo sapiens, miEAA, miRTarBase mature

microRNAs (2):
hsa-miR-491-5p, hsa-miR-137-3p
